Organism: Homo sapiens
Source: KEA3, Cheng.KSIN library
Content: kinase-substrate interactions compiled by Cheng and colleagues

Substrates (7):
ANKS1A, HLCS, PPP1R13L, PPP2R5D, PRKCD, SRSF1, XRCC5

Kinase: CLK3 (CDC like kinase 3)
